Set: CAL78 (part 2 of 2)
Species: Homo sapiens
Database: Harmonizome dataset CCLE Cell Line Gene CNV Profiles
Set type: cell line
Association: gene-cell line associations by copy number variation of gene across cell lines
Measurement: copy number variation by microarray

High copy number, continued:
FOXD2, SLC22A15, SLIRP, CMPK1, SLIRP-OT1, HPDL, MUTYH, TOE1, DDT, ADCK1, ESRRB, LOC440028, TAL1, PDZK1IP1, LINC00853, STIL, ANGEL1, VASH1, ALKBH1, NASP, CCDC17, RPS15AP10, LRRC74A, GPBP1L1, MMACHC,
PRDX1, CCDC163, MAB21L3, PTGER1, TRIM3, GIPC1, POMT2, MIR1260A, NGB, MIR4255, SAMD15, STK40, OVCH2, CYB5R2, WDR36, TMEM63C, ISL1, OLFML1, SLC5A9, SKINT1L, RFX1, DCAF15, UQCRH, TSPAN1, LRRC41,
LURAP1, POMGNT1, RAD54L, MIR320B1, CD2, LRRC1, CD58, FOXRED2, TXN2, FLVCR2, CELA3A, MIR510, FLJ13224, SINHCAF, THRAP3, DENND5B, MIR942, TEX38, EFCAB14-AS1, EFCAB14, TTF2, TRIM45, TTLL5, CD101, LSM10,
MRPS15, DDTL, DENND2C, LINC01144, TESK2, OR4P4, SCFD2, JDP2, FOXN3, CDC42, CRACD, DKK3, SPTLC2, CEP135, GCLC, EXOC1, SLCO1B3, SBF2-AS1, ADGRL1, LOC100507373, AKR1A1, FAM149A, LOC644145, CAVIN3, UROD,
HECTD3, NEK9, ZSWIM5, EIF3D, GRIK3, KLHL27, SWAP70, FOXN3-AS1, PPFIBP2, PODNL1, BEND5, ATPAF1, TAS2R31, FOXN3-AS2, MIR509-2, MIR509-1, MIR509-3, MIR506, MIR507, MIR508, TSPAN11, WDR3, KNCN, MKNK1-AS1, DMBX1,
TMEM53, MIR5584, MKNK1, MOB3C, OSCP1, PTGFRN, ATP1A1, ATP1A1-AS1, VTCN1, HOPX, FOS, LINC01220, SNW1, USP47, PKN1, TMED10, GSTT2B, EIF2B3, SNORA3A, RPL27A, SNORA3B, TRIM66, CACNG2, POU1F1, CHMP2B,
MIR4795, MIR514B, AKIP1, C11orf16, GDAP2, IGSF3, ZC3H12A, KIF2C, SNORD46, SNORD55, BEST4, SNORD38B, SNORD38A, RPS8, DYNLT4, BTBD19, PLK3, FAM133CP, MIR5581, TEC, MEAF6, CC2D1A, SPATA7, PTCH2, DCC,
MAN1A2, APOL2, PDCL2, RNF220, APOL3, OR5P2, KCNK10, NMU, DENND2B, MIR3909, TOM1, HMGXB4, SSTR3, IL2RB, C1QTNF6, HMOX1, LOC285074, SYTL5, TMPRSS6, LINC00477, EFCAB11, LITATS1, KDR, CCSER1, TDP1,
SGSM3, TTC8, SLIT2, STK33, TBX15, TENT5C, REG1B, SRD5A3-AS1, IFT27, PVALB, REG3G, LOC100506393, LNX1-AS1, KLF17, FLJ40288, GPR65, HISLA, ARMH1, LNX1-AS2, ZC3H14, H2BP1, FCGR1BP, RAC2, MIR181D, MIR181C,
BRME1, NANOS3, ADGRE5, MIR24-2, MIR27A, MIR23AHG, MIR23A

Low copy number (1248):
SPRYD7, SLC7A1, INSL6, NECTIN1, ITGB3, SIRPA, MIR15A, ZNF423, KIF3C, C16orf78, ITM2B, OR11L1, PLXNC1, PHKB, LOC643802, GNA12, CUX2, MMP2, AKTIP, OR14A16, CASC16, AP4M1, EIF3B, IRX6, ZNF664-RFLNA,
MLNR, CYP4F12, KCNRG, MIR16-1, MIR3613, SCNN1G, KCNJ3, CTAGE10P, CCDC60, TNNT2, LOC440704, TRIM13, SMARCAL1, ZNF10, MIR3147, TLE2, AGT, CLIP2, CBLN1, CACNA1S, COG2, TOX3, MLANA, CMKLR1, BDKRB2,
LINC02911, RBL2, LINC00919, CNTNAP2, MAD1L1, KIRREL3, ZNF692, ZNF672, MIR3124, IRX5, CRNDE, IRX3, TRIM58, MIDEAS, VDR, SH3BP4, SH3GL2, NTSR1, LOC399715, NUDT15, SUCLA2, MED4-AS1, MED4, ZC3H13, CPB2,
CPB2-AS1, RUBCNL, LINC00563, RSPO4, SLC25A21, PGAM5, SNORA38, BAG6, CLMN, DICER1-AS1, SOX12, ZNF268, MTARC1, CDADC1, EBPL, LOC642423, CACNA2D1, RPGRIP1L, KPNA3, ARL11, PIK3C2G, XYLT1, SLC28A1, CHD9, ENTREP2,
MARCHF4, MCM7, SLC25A43, CD274, PAPLN, LOC150776, ASB9, DLEU2, DLEU1, SH3BP5L, PIERCE1, MRPS2, SIAH1, LOC100507577, LONP2, ABCC11, ABCC12, SPAG16, ABCA12, DOCK8, TRIM11, OR2T1, OR2T6, OR2T33, OR2M7,
OR14C36, OR2T12, OR2M2, OR2M4, OR2M3, FPR3, CAMK1D, MIR598, MIR1322, FAM110C, PXMP2, ANKLE2, PRRC2A, PAOX, TRPM8, TTC27, ZHX2, CYSLTR2, PLCD3, MCTP2, ST13P4, TLR8-AS1, SETDB2, TLR8, ATP2B2,
PHF11, KCNAB1, BDKRB1, SNX29, SCN3B, IL5RA, HAR1B, HAR1A, RNU6-66P, LCP1, ERMP1, FNDC3A, OR14I1, ESD, PPP1R3B, MIR4660, ERI1, OR2T4, LOC63930, DEFA3, GOLGA3, LINC01088, TBC1D3H, TNN, UHRF2,
SOX7, IL33, C8orf74, RB1-DT, RANBP6, MIR4665, TPD52L3, LOC646762, LINC00462, CLDN23, KRT86, PGBD2, CHST11, CAB39L, LOC286359, RCBTB1, GPR39, COL13A1, PDCD1LG2, RIC1, MIR101-2, RGS6, LOC100287015, MIR4659A, MIR4659B,
GS1-24F4.2, POTEG, PLPP6, BRD10, CDC37L1, NACA, PRIM1, PTGES3, ATP5F1B, BAZ2A, SNORD59B, SNORD59A, RBMS2, DEFB1, TAC3, METTL1, AVIL, EEF1AKMT3, TSFM, SDK1, SNORD95, RACK1, GMEB2, TEX2, SH3BGRL2,
ATP1A4, ENPP6, LOC400655, SLC1A1, ANXA11, LINC00673, LINC00598, DTX3, B4GALNT1, ARHGEF25, SLC26A10P, AGAP2, TSPAN31, MARCHF9, AGAP2-AS1, CDK4, TNKS, AGPAT5, HTR2A, HECW2, SNTG2, LRCH1, LOC157273, LYPD8, HSD17B6,
ZBTB39, ACKR5, MYO1A, NAB2, NEMP1, STAT6, SHMT2, COXFA4L2, MIR1228, R3HDM2, STAC3, LRP1, NXPH4, ARHGAP9, INHBE, MIR26A2, INHBC, PRAG1, SLC2A14, OBSCN, PRSS55, CHRNA7, F9, COL23A1, DISP1,
DCTN2, MBD6, DDIT3, MARS1, PIP4K2C, DEFA4, SNAPC3, DEFA6, MIR3152, HSPB8, OR2T5, DEFA10P, BCAR4, RSL1D1, KCTD10, TBC1D3C, MFHAS1, LITAF, RRAGA, OR2G6, LOC100506844, ATP23, XKR5, RDH16, SDR9C7,
DEFA5, ALKBH2, USP30-AS1, SUDS3, GPAT4, NFASC, MSI1, ST3GAL1, RBFOX1, CCL4L1, CCL4L2, ALOX5AP, CHFR, OS9, COX6A1, GATC, TRIAP1, SRSF9, DYNLL1, NRAV, SCARNA8, OR2T29, TNFRSF17, FOXN4, CFAP418-AS1,
GSPT1, ZC3H7A, HCFC2, DAB2, MMAB, UBE3B, GIT2, MYL2, VHRT, NFYB, RPS6, NT5DC3, PLIN2, SPATA6L, PINX1, RCBTB2, CER1, MIR3922, CTDSP2, MIR4718, MYH11, NDE1, FTO, GLI1, CYP27B1,
USP30, UNG, ALG12, IGSF9B, KIF26B, CD300C, PIM3, IL17REL, ASB13, MIR1178, PRKAB1, KIF5A, LRIG3, POP5, RNF10, TDG, HSP90B1, UQCC6, MIR3652, GLT8D2, HAUS6, LINC00934, LINC01013, CNTNAP5, C12orf76,
ANKRD13A, IFT81, GPN3, VPS29, ATP2A2, FAM216A, RAD9B, ANAPC7, TCTN1, HVCN1, ARPC3, MVK, FAM222A, FAM222A-AS1, TCHP, PPP1CC, MIR4497, NAA25, ERP29, TMEM116, TRAFD1, LPAR6, MIR4472-2, LDLR, CCL3L1,
CCL3L3, KCNIP1, GLIS3-AS1, SAXO1, SVOP, DAO, LINC01235, KRT83, GRIK4, CAMKK2, PKD1L2, LOC90834, ZBED4, DEFA1B, DEFA1, MIR4700, UNC119B, MLEC, ACADS, DEFT1P2, DEFT1P, HNF1A-AS1, HNF1A, KLF12, TUBGCP6,
MOV10L1, HAPSTR1, ATF7IP2, CEP20, ADGRD1, NSMCE3, MPDZ, COQ5, PSIP1, PPTC7, DENND4C, SCO2, LMF2, MIOX, NCAPH2, ADM2, SYCE3, KLHDC7B, PHETA1, FGF19, LTO1, GLTP, TRPV4, CCDC63, CCND1,
ZDHHC21, ADAM1A, HECTD4, TXNDC11, BRD1, HDAC10, MAPK12, EXD3, PDILT, LOC100289656, ACER2, NUBP1, TVP23A, WHAMMP2, DEXI, DLG2, FICD, ISCU, CORO1C, SELPLG, SART3, TMEM119, PANX2, MIR620, OASL,
P2RX4, LYRM1, CABP1, SPPL3, SLC1A7, EMP2, UMOD, SLC16A7, CCDC148-AS1, CPNE8, ANKS4B, ZP2, LDAF1, ABCA15P, CRYM, CHKB-DT, C1orf94, SH2B3, MYEOV, TCTN2, MAPKAPK5-AS1, ALDH2, TMEM114, METTL22, FGF4,
INPP4B, DCUN1D3, LOC81691, ACSM3, THUMPD1, ERI2, AVPR1A, RXYLT1, SNN, TTC39B, CACNA1H, TGFBR3, SLC19A3, CCL20, MAPK11, LOC389705, HERC2P9, CPPED1, PRR5L, XKR6, TNP2, PRM1, PRM3, PRM2, SOCS1,
POLE, TMEM186, SSH1, MTMR10, FAN1, ANAPC5, LINC00583, MOSMO, UQCRC2, MLXIP, VWA3A, RRN3P1, NLGN4X, MLC1, TMEM233, GP2, PUM3, VLDLR, KCNV2, VLDLR-AS1, SIRPB1, LINC01465, MIRLET7I, MON2, FGFRL1,
IDUA, SLC26A1, CCDC171, DPP10, TYMP, REG1A, LOC554206, TYRP1, KLC3, KMT5A, RILPL2, TMED2, DDX55, RILPL1, MIR3908, SNRNP35, COG7, MAPKAPK5, FGF3, BCR, ACSM1, FOXD4, DMRT2, MRGPRF, FAAHP1,
SLC19A4P, RMI2, RP1L1, DNAH3, TENM4, CIITA, P2RX7, MORN3, PDZD9, DIABLO, B3GNT4, VPS33A, IL31, TJP1, PLXNB2, PRDM16, CAPN9, C1orf198, TEKT5, HS3ST2, C12orf43, CLEC19A, BCL7A, TTC41P, LCMT1-AS2,
ZKSCAN2, BROX, FAM177B, MIA3, AIDA, HHIPL2, TAF1A, CHKB, TMC7, ITPRIPL2, COQ7, CCP110, GDE1, VPS35L, OR2T35, TMC5, SRRM4, CDK2AP1, MTRFR, STAB2, EIF2B1, CHP2, EARS2, GGA2, ATP6V0A2,
MIR4304, ARL6IP4, OGFOD2, ACAD10, ACSM5, PSMD9, C11orf24, MRGPRD, LINC02817, DMRT3, APPL2, NOPCHAP1, DAW1, C12orf75, TMEM263, CRY1, RIC8B, STK10, GABRA5, DPY19L2, ARL6IP1, CLEC16A, MIR3612, NKAIN2, INSL4,
MED13L, ANGPT2, ORAI1, PURPL, LRRC43, CCDC148, IGSF6, DENND6B, CHAT, LOC151484, GPR55, TTC13, MIR1182, FAM89A, ARV1, PMM2, RBBP6, SYT17, AQP8, LCMT1, UBFD1, RLN2, USP7, NPHP1, SMG1,
USP15, MPHOSPH9, LOC100507091, PITPNM2, CDH6, BRAP, CLIP1-AS1, CLIP1, HCAR3, HCAR1, DENR, CCDC62, HIP1R, CDH9, TNRC6A, SETD1B, LINC01089, HPD, TRMT9B, HERC2P10, SLC5A11, CDR2, DUSP10, HLX, TPCN2,
MIR664A, SNORA36B, MIR215, MIR194-1, IARS2, DMRT1, IGHMBP2, TOGARAM2, LOC100505978, TCP11L2, MTERF2, LINC00929, RPS15A, ACSM2A, PDCD6IPP2, GOLGA6L7, SELENOO, TRABD, KNOP1, RNF34, EEF2K, CRELD2, MIR1471, COPS7B, NPPC,
PDE6D, LINC00471, PSMD1, HTR2B, PTMA, SPATA3, SPATA3-AS1, B3GNT7, C2orf72, LOC151475, SNORD82, SNORA75, SNORD20, CAB39, TEX44, SCNN1B, NDUFAB1, ERN2, GTF2H3, ADAMTSL1, MIR3180-4, LSP1P3, ARHGAP17, SBNO1, TMEM120B,
RHOF, MIR548K, FADD, ABCB9, PPFIA1, CTTN, MYO1H, LURAP1L, VPS37B, ZCCHC8, RSRC2, HCAR2, USP31, METTL9, NPIPB5, SMG1P1, ALDH3B1, MIR4691, NDUFS8, POLR3E, BPNT1, HERC2P7, AK3, RRN3P3, SLC30A10,
LOC340107, MRPL21, CFAP251, SPHKAP, CKAP4, WASHC4, CACNG3, RNASET2, ABCC4, MIR5188, UBC, DHX37, GPRC5B, RRN3, ACSM2B, OR2T3, PPM1H, ARMC9, NUCLEOLIN, MIR4777, PALB2, GLDC, SLC2A13, PLK1, DCTN5,
AGAP1, OR2T2, MIR193B, MIR365A, BFAR, ABAT, TCIRG1, HNRNPU, CCDC92, SLC41A2, KNTC1, ANO1, WHAMMP3, MIR4715, GOLGA8EP, MIR484, KMT5B, KRT75, GOLGA8IP, LINC00943, EPRS1, GAL, TESMIN, ALDH1L2, RFX4,
LOC100287944, NUAK1, PRDM4, ASCL4, PWP1, LOC728739, WSCD2, WNK1, TMEM175, DGKQ, LRP5, PWAR1, SNORD116-8, SNORD115-1, SNORD115-2, SNORD116-6, SNORD116-25, SNORD116-27, SNORD116-21, SNORD116-10, SNORD116-12, SNORD116-24, SNORD116-26, SNORD116-22, SNORD116-23,
SNORD116-28, SNORD116-4, SNORD116-1, SNORD116-20, SNORD116-19, SNORD116-18, SNORD116-11, SNORD116-13, SNORD116-15, SNORD116-14, SNORD116-17, SNORD116-16, SNHG14, SNORD64, SNORD107, SNORD108, PWARSN, PWAR5, COP1, SNURF, SNORD115-3, NPAP1, MPV17L, AACS, KDM2B,
SNORD115-47, SNORD115-42, SNORD115-45, SNORD115-44, SNORD115-41, SNORD115-23, SNORD115-22, SNORD115-25, SNORD115-24, SNORD115-26, SNORD115-28, SNORD115-40, SNORD115-48, SNORD115-37, SNORD115-33, SNORD115-30, PWAR4, SNORD115-34, SNORD115-35, SNORD115-38, SNORD115-39, SNORD115-31, SNORD115-32, ALPP, LINC00939,
ECEL1, ITM2C, DMAC1, SBF1, ADSS2, MRTFB, ACACB, COX20, CHKA, MSL3B, HJURP, NEU2, LOC100128554, SLC16A14, DNAH10, ZNF664, CNTLN, MARF1, RFX3, SNORD116-5, SNORD116-7, SNORD116-2, SNORD116-9, SNORD116-3, MTARC2,
PLA2G10, RFLNA, TUBGCP5, SNORD116-29, DICER1, MIR3173, PKNOX2, SNORD115-20, SNORD115-27, ECEL1P2, EIF4E2, TIGD1, CHRNG, CHRND, MIR5001, ALPI, NMUR1, CIT, NIPA1, SPMIP3, DESI2, SNORC, LOC100286922, SCARNA5, SCARNA6,
SAG, EFHD1, UNC93B1, ABCC6, LINC00944, LOC440117, MCPH1, SPP2, LINC01341, RLN1, PWRN1, SNORD115-14, SNORD115-16, SNORD115-17, SNORD115-21, SNORD115-18, SNORD115-19, SNORD115-15, SNORD115-13, SP100, ZNG1A, DRC8, PPP6R3, PARN, PPP6R2,
UGT1A1, FAT1, KCNJ13, GIGYF2, USP40, ATG16L1, DNAJB3P, FBXO36, SP140, HERC2P2, APBA2, UBE3A, AURKAP1, C1orf115, MIR3916, MARK1, RNU5F-1, VN1R5, AHCTF1, CPT1A, OR2T34, SCARB1, IFI27L2, IQCK, ZNF669,
LINC02897, GPC6, ABCC1, RCL1, PPP4R4, SERPINA10, DGKD, SHANK2-AS1, OR2B11, LOC283683, OR2C3, GCSAML-AS1, OR2W5, ZNF496, NDN, ARL4C, MKRN3, MIR4508, IFI27, IFI27L1, SCCPDH, ZNF695, RAB3GAP2, PRICKLE1, ZNF124,
ZNF670, MIR3667HG, AKIRIN1, SERPINA4, SERPINA5, SERPINA13P, SERPINA12, CARHSP1, CCDC102B, SERPINA9, SERPINA11, GRIN2A, NGEF, NIPA2, NFIB, TAFA2, CATSPERE, OR6F1, OR13G1, TRIP12, SP110, DDX24, OTUB2, SLC24A2, MIR4535,
SERPINA1, NLRP3, RB1, GCSAML, OR2G2, OR2G3, MAGEL2, LOC284933, LOC255654, NTAN1, TLR5, MIR3664, ZNF670-ZNF695, SERPINA3, ABCC6P2, SERPINA6, LINC00507, NCOR2, FAM86C2P, OR1C1, GOLGA6L1, CDH10, INPP5D, TFB2M, CNST,
HERC2, POLR3B, MAP2K3, LRR1, RPS29, RPL36AL, MGAT2, DNAAF2, FREM1, PWRN2, SUSD4, QRFPR, PKD1P1, SNORD115-43, SNORD115-29, SNORD115-36, SNORD115-11, PRSS56, GSC, ADAMTS20, DIS3L2, LINC01599, VCPKMT, NEMF, ARF6,
KLHDC2, ATXN1, BMERB1, SLC35A3, MIR5698, UGT1A8, UGT1A9, UGT1A4, UGT1A5, UGT1A6, UGT1A7, UGT1A3, UGT1A10, ADAMTSL3, VCAM1, ABTB3, KLHDC1, POLE2, FLJ42102, DOCK8-AS1, CYBA, IL17C, MVD, DHCR7, SLC8A1,
LINC01588, SLC71A1, ALPG, TMX1, LINC00640, MAP1LC3B, MIR553, LRRC39, TRMT13, GPR88, LINC01349, L2HGDH, BNC2, SOS2, LINC02393, OCA2, SNAI3, MIR5189, ZFPM1, EXTL2, FERMT2, TUBB8, SNORD115-4, MIR4427, KCNK1,
MAP3K21, ZNF276, NADSYN1, SPATA2L, VPS9D1-AS1, CHMP1A, SPATA33, VPS9D1, CDK10, DPEP1, SLC22A31, CDH15, LOC400558, LINC00304, ATP10A, ZNF365, RNPC3, C16orf95, RTCA, DBT, DMAC2L, CDKL1, MSRA, BCL2L2, PPP1R3E,
HOMEZ, PABPN1, BCL2L2-PABPN1, MIR208A, MYH7, MIR208B, SLC22A17, ABHD12B, IL25, CMTM5, EFS, MYH6, ZNF469, NGDN, PTGER2, PTGDR, TXNDC16, GNPNAT1, SNORD68, ATXN2, PRKCB, ACSF3, CYFIP1, FRRS1, CDT1,
APRT, ACTG1P4, PALMD, DPH5, AMY2B, RTRAF, MAP4K5, FRMD6-AS1, SLC30A7, CDC14A, FANCA, DNAJA1P5, DNER, SNX29P1, SNAI3-AS1, ARHGAP11B, PYGL, TRIM9, ERO1A, PID1, NID2, ZNF778, NOMO2, S1PR1, PABPN1L,
TRAPPC2L, BMP4, MIR5580, ZC3H18, CSMD1, ATL1, MIR516B1, MIR518A2, MIR517C, MIR522, MIR372, MIR373, MIR521-1, MIR371B, MIR371A, MIR519A1, MIR527, MIR520H, MIR516A1, MIR518E, ZCCHC14, NOMO3, CFAP47
